r9 part of the trigeminal column
Mus musculus (genes given as human orthologs), Harmonizome dataset Allen Brain Atlas Adult Mouse Brain Tissue Gene Expression Profiles

Set type: tissue
Association: gene-tissue associations by differential expression of gene across tissues
Measurement: gene expression by in situ hybridization

High expression (262):
SMARCA2 SH2D4A SART1 HOXC6 KRT81 HOXB6 GABRA2 STPG3 CHRNG SYNE4 HOXB5 HIKESHI PRKD1 DYNLT2B SLC6A16 NAT10 CCT7 RARRES1 HMGCLL1 HOXA2 VARS2 PTPN7 F2RL2 CCDC102A MAT1A
LOC100129361 PTGFR POLM MPP1 SHROOM2 OSGEPL1 NUBP1 GFUS RAB32 SPATC1L LSM1 GSC UBTD1 SLC60A2 ING5 PAX8 PCDHB2 XKR9 NOD1 RGSL1 TIMM17A TAS1R3 SLC34A1 NT5DC1 DUSP28
MICU3 MIDEAS LRP12 POC5 HOXB2 KMT2B RGS10 NKIRAS2 CENPL CDKN2AIP ASB6 ADAM9 TOR1AIP1 KIF6 GHRH IL21R UBXN7 MOS TNNI2 SHLD2 E2F4 CBX1 GP2 PAQR3 CHRNB1
RAB38 RTP1 TBC1D5 DCAF15 CD46 USP31 GNE OR51I2 CPN2 JAKMIP2 CNFN PLCD4 ATP9A ADAM32 SLC40A1 AANAT STIL CORO6 ANKRD13C PFKFB3 DDIT4 OR6B1 SEMA5B RNF168 PBRM1
CAMTA1 ST6GALNAC1 PPHLN1 TXLNG GPX5 LYZL6 ZNF24 TEN1 SIT1 CHRNE MPZ CAPG ITGB1BP2 ECI2 PIK3CG LSP1 TBX20 CYP2R1 DLX3 TRIM2 CA13 NMU SLC25A10 DMRT3 POLD3
GEN1 FNDC7 LRIG2 ZUP1 ZKSCAN2 KAT2B MORC4 ANGPTL6 KARS1 PFKFB1 THG1L NFAM1 CD22 C16orf54 KIAA2013 C18ORF21 NAT9 FBXO7 CYP26B1 TAF1B FAM171A2 ANKRD60 ZNF559-ZNF177 HOXC4 TCEANC2
CBLIF NDUFA12 ADAMTS5 CBFA2T2 PIGX PKD1L3 PLK1 LY75 ENTPD1 C1orf216 REPS1 EAF1 FBXO31 HABP4 UNCX TROAP HSD17B1 TYMS CFAP300 EIF4B TM2D1 RILP GPR108 TMED6 SMIM20
GABPB1 ASXL2 LEPROTL1 PTRH1 MMRN2 PTRHD1 SCN4A SZT2 KBTBD11 CCDC68 TTC33 EP400 CRLF2 WIF1 TLR5 PIGZ URGCP CCR5 POGLUT1 TCAF2 TLR7 NARS1 CYP4F8 BCL2L15 PYGO2
RBP2 FASTKD1 FBXO46 CLDN17 TMPRSS5 SLC11A2 SCUBE3 SLC44A1 MAPK6 NFE2L2 PLA2G12A HNF1B LOC101928991 SPATA9 AK8 ZNF280C NAA10 ASIC1 METTL24 TRAPPC2L GDI2 ZNF654 CBY2 ENGASE HIGD1A
PRELID3A TOMM40 GUCD1 ANGPTL2 FNBP4 ASIC5 TSHZ1 ARSI TRPM2 DPP9 DEF6 INTS2 HPD CAPN5 ARL6IP6 DDA1 GLIS2 STUB1 SFMBT2 RNF157 EBF1 ING1 TAGLN2 EIF3D ZC3HAV1L
NR1H2 SNPH MRTO4 FBXO24 TFAP2A LRP3 LCN10 PAM16 GLRB IKZF4 PAX7 GPR157

Low expression (367):
SOX18, ACER3, TBCK, ECT2, MERTK, DDB2, P4HA1, CHAC2, SLC25A42, TDRD5, SPCS1, RAD9B, NDUFS4, CDPF1, MCRIP1, SUCO, AHR, PANK1, UBE2A, TCP11L2, PKM, TMCO6, UPB1, ACAD10, TMEM200A,
PTPRN2, AGR3, A3GALT2, ST6GAL2, TFCP2L1, CALHM2, WDR26, MTFR1L, CPA3, VPS26A, ATP6V1F, BANP, IVNS1ABP, VCF1, KRAS, LDHC, EGFL7, NPEPPS, PXDN, DVL1, SYNGR1, ATAD1, ENOX1, COMMD3, SAP30BP,
MAU2, MADD, SCP2D1, TSNAX, TRIM55, CPXM2, TRPT1, CYC1, LECT2, MLYCD, C10orf53, PRR12, XRCC4, TRAPPC14, ZP2, DOLPP1, TBC1D13, SELENOW, DLGAP4, RNASEK, TP63, MIS12, POMGNT1, EPCAM, R3HDM2,
ATG13, ETFBKMT, RNASE2, SDHC, CNOT6L, NME7, CBR4, SETX, TRAFD1, PTGES3L, SCARF1, ZBTB33, ZNF644, SLC44A5, INCA1, ARFGAP3, FERMT2, VMAC, TTC36, WDR48, FCRLA, SGCE, ALG8, HSD17B10, RCN3,
NCBP3, RTL6, SLC25A21, MAF1, IRAK1BP1, DCAF12, SAMD5, NAGPA, BLVRB, PMM2, LRRC38, BTBD6, DYNLRB2, VPS52, MED27, RNASE13, ST18, FERRY3, NRARP, STAT6, EXOSC7, NUDC, POP1, EHHADH, DGKG,
ADIPOQ, HEY1, RTN4RL2, AUP1, CORT, XPC, TMEM256, NHLRC2, GJB4, IL4, GABRA1, PRR23A, SUPT5H, CDC42EP2, MAN1A2, SULF2, RIN1, TAS2R10, RPL13, ARMCX2, MYNN, CD53, ATXN7L1, CYP3A5, ECI1,
SLC30A8, RAB33A, NCOA3, TAPBPL, COL18A1, DCAF13, MAK16, SYCE3, DOHH, PRKRIP1, RNF169, GFOD1, GMEB1, ARCN1, KBTBD7, TOM1, TBC1D32, SAYSD1, FAM110A, SPRED1, LRAT, SLC38A5, SMC1B, UBE2H, CD69,
TSGA13, C17orf58, GRAMD1A, GAMT, CBY1, CCNJ, SPRYD7, PPRC1, MGAT1, NME6, RPL22, UNKL, ZCCHC9, CCR6, GAPVD1, CUZD1, ZNF565, PACSIN1, PIK3C2A, GRN, CFAP74, SNTG2, DIAPH3, CNPY4, GPAT3,
FLAD1, HNF4G, CHAF1A, REC114, BBS9, SHOC1, COTL1, API5, FBXO8, SAXO5, ERGIC1, CYP11A1, DNAJC4, BBS4, TAGAP, MYL6B, ZFAND6, GIGYF2, MALSU1, MYG1, C7, SPATS2, SLC39A10, LLGL2, LIPK,
SH3BP2, KMT5B, TRMT44, ARHGEF26, PIANP, TMEM219, EBP, ETF1, APOLD1, PLCZ1, FAM180A, TMEM164, MEGF6, BATF3, CXXC4, CGAS, OR4Q3, RAD54L, DUSP29, UBE2K, RNF14, MYO15A, RPL11, NDEL1, MATN4,
DPEP1, SENP6, GPR50, COMT, HBS1L, AWAT2, KATNAL1, SLC6A3, ALDH3A2, WDR5, CYBB, PEX7, TMEM82, SERPINB2, COG2, FMO1, DYNC2LI1, RBM12B, MICAL2, LIN37, PCBP4, ELAPOR1, PALM, KLHL20, SERPINA1,
TEPSIN, EPB41L2, HCFC2, GTF2H1, PARD3B, INHA, DTX2, ZDHHC14, BNIP2, MTTP, EXT2, SENP2, WFIKKN2, TNNT1, MTIF2, BLK, BAP1, PDC, NOL4L, CREB3, TUBGCP5, GLT6D1, CES4A, NOX4, NEDD8,
EIF4E2, ZNF236, ATP6V0D1, SYS1, SFSWAP, CSNK1E, TM9SF3, VTI1B, CBX7, CAMSAP2, TBL1XR1, KDM5B, REL, USP4, SUZ12, ADNP2, CLSTN3, OXCT1, PCDHGA6, CD109, ZAP70, PACRGL, DHRS7B, TMEM132A, TMBIM6,
ANXA13, SLC25A27, SLC66A2, MANSC4, HSD3B7, SETDB2, NUPR1, CCDC17, SETD4, LANCL3, MRPS16, SLC16A13, MRPL27, FBXW4, CFB, METTL8, HAUS5, TMEM119, HERC1, ARIH2, BZW1, HNF1A, TMED7, CCDC28A, BORCS7,
RARG, TMEM161B, IL1RAP, CSF3R, PRMT6, GIPC1, POLR2D, OR8I2, APBA3, TPST1, LBH, GLI1, ERN1, NEUROG2, PUS7L, RAB24, CHAF1B
